2-oxobutyrate catabolic process (GO:0019606)
Mus musculus, miEAA, GO Annotations indirect mature

microRNAs (1):
mmu-miR-136-5p
